Organism: Homo sapiens
Source: Orphanet rare diseases and associated genes

Associated genes (1):
- HBB (hemoglobin subunit beta): disease-causing germline mutation(s), PMID:23192960 PMID:37554704

Disease: Homozygous hemoglobin O Arab disease
Identifier: ORPHA:700111
Parent terms: is a Genetic hemoglobinopathy; is a Hemoglobinopathy
